Organism: Mus musculus
Source: miEAA, MNDR precursor

microRNAs (13):
- mmu-let-7b
- mmu-let-7d
- mmu-let-7e
- mmu-let-7g
- mmu-let-7i
- mmu-mir-101a
- mmu-mir-101b
- mmu-mir-128-1
- mmu-mir-128-2
- mmu-mir-132
- mmu-mir-146a
- mmu-mir-155
- mmu-mir-5107

microRNA set: Toxoplasmosis cerebral
